# FADU

Organism: Homo sapiens
Source: Harmonizome dataset CCLE Cell Line Gene Expression Profiles
Set type: cell line
Association: gene-cell line associations by differential expression of gene across cell lines
Measurement: gene expression by microarray

Cell line derived from squamous cell carcinoma of the hypopharynx. (Experimental Factor Ontology, EFO_0002178)

High expression (260):
TRIP11 KAT5 NRDE2 BANF1 EFCAB11 GTSE1 FIBP RNASEH2C TK1 GLRX5 NDUFB1 ASB7 FCF1 PPFIA1 LYSET BTBD7 SCYL1 PAPOLA SNHG10 TM2D3 EIF1AD CFL1 H2BC9 ATXN10 LINS1
CPSF2 CTTN ATG2B AHSA1 PFKFB1 CELSR1 NRARP POLDIP3 RELA GSTP1 ANAPC11 ATXN3 RARG DDX24 PRMT2 RXRA RAB1B SAXO1 BCL2L2 TRAF7 WDR45B ZNRD2 FADD GOLGA5 LOC338963
DPP3 ZC3H14 AP1G2 ZNF410 BROX MAP3K11 TNNI2 DNLZ XPNPEP3 TBC1D22A DUS1L LTO1 TDRD5 EIF2B2 RAD52 NELFB UBR7 NOC4L FOXK2 DGKH MTHFD1 SART1 GON7 CRELD2 TEF
PAX9 SLC25A5 FN3KRP MRPL11 TRMU WDR89 ATP5PO SAMM50 BIRC5 PACS1 KLK9 SIRT7 CALM1 ST13 SMDT1 ITPRIPL2 PPP4R3A KLK13 AGPAT3 CDPF1 GPS1 ERG28 PIM3 SF3B2 TTLL5
CNTLN MAGEB3 SYT8 COQ6 BRMS1 VRK1 H2BC6 IGFL1 RBM25 ZDHHC21 NUP50 DPH7 GTSE1-DT TMEM170A DNAL4 KRT4 ABCD4 NDUFV1 YIF1A DBT PDCD10 ATP6V1H CSNK1D AIP PLEKHG3
TOB2 ERC1 CCDC63 NOTCH1 SLC47A2 LRRIQ3 ALG10 ZMYND19 TEX13B UBE2A PPP1CA MCAT LINC00901 ARPIN NSUN3 TTC8 TARS3 DDX31 NUMB H3C3 LOC286083 DNAL1 GOT2 PSEN1 GPR25
NDUFA1 DRAP1 ALG12 SYT12 CEL ZMAT2 WDR5 ANAPC15 ATP5PB MRPL28 PHF5A TRABD PRSS54 COX7C COQ7 JADE2 DCXR TRIM17 TNRC6A H2BC13 UTS2R EMC2 FASN CCS PPARA
IFI27L1 PCNX3 SLIRP SUMO3 FANCD2 LOC100506476 KRT32 IFT43 NKX2-8 OR6W1P MLKL PAXX TPCN2 MMP12 KLK5 PALB2 CRYGN KRT17 LOC100507516 SFSWAP ITPK1-AS1 USB1 EHBP1L1 RLN1 TNFAIP2
FBXL19 DICER1-AS1 WNT4 SHANK2 DLK2 SNAPC3 MTHFSD REXO4 UBFD1 MPP2 AP1G1 KRT5 S1PR5 ALOX12P2 RCE1 HSD17B1 COG7 GSDMC OASL MIRLET7BHG PPP1R26 SELENOS PHC3 H1-1 H3C7
DCTN5 DRC9 ACTL7A CRYGA VN1R2 BPIFA1 VTI1B TGM1 AK3 LOC100131496 HFE RABGGTA EFR3A NPLOC4 DYRK4 SPATA6L TSR2 TRAV8-3 NDC1 SLC71A1 ZNF488 UBAC1 FBXO27 GTF3C5 SELENOO
TMED10 TMEM203 SLC25A34 ANKRD30BL NRG4 DHX38 SF3B3 H2AC16 RYR1 VPS29

Low expression (79):
UBQLN2, NAA80, SMAD4, ALKBH2, BRF2, SOX12, LPIN2, MINDY3, MZF1, MEX3C, TMX3, RO60, NARS1, POU4F3, COMMD3, ME2, MMD, R3HCC1, DDHD2, ARL2, RRAGB, ZXDB, SPINK1, CCDC106, AVL9,
KLF6, HEPACAM, ALAS1, CDC73, MRPS21, ATP4B, EIF2B4, SEC24D, TAF1B, BMP2K, UBE2M, ANKRD1, ZNF329, CTNNAL1, ELAC1, TM4SF20, SPATA9, NUDT6, PLP1, CSPG5, SLC39A12, MAP1S, ID2, UPRT, ZXDA,
ASH2L, CD99L2, PPP6R2, GPT, MCHR2, FHIP2A, LZTR1, HSPA13, ZNF846, TEX10, PCDHGB5, CHMP2A, ZNF358, CCDC107, LOC100506497, LOC100507283, ZNF584, KL, ZNF554, DNAJC1, BASP1-AS1, ERLIN2, ALDH7A1, SLC32A1, FAM167B,
ATOH8, GLI1, XRRA1, GPBP1
